# embryonic heart tube morphogenesis

Organism: Mus musculus
Source: Gene Ontology annotations
Aspect: biological process
Evidence codes: IEA electronic annotation; IGI genetic interaction; IMP mutant phenotype; ISO sequence orthology

The process in which the anatomical structures of the embryonic heart tube are generated and organized. The embryonic heart tube is an epithelial tube that will give rise to the mature heart.

Genes annotated directly (10):
- Acvr1 (activin A receptor, type 1): involved in, IEA; ISO
- Hes1 (hes family bHLH transcription factor 1): involved in, IMP PMID:19609448
- Megf8 (multiple EGF-like-domains 8): involved in, IMP PMID:24052814
- Mesp1 (mesoderm posterior 1): involved in, IMP PMID:10393122
- Ryr2 (ryanodine receptor 2, cardiac): involved in, IMP PMID:9628868
- Sox17 (SRY (sex determining region Y)-box 17): involved in, IMP PMID:21305474
- Tbx20 (T-box 20): involved in, IMP PMID:15901664
- Tead1 (TEA domain family member 1): acts upstream of or within, IGI with Yap1 PMID:18332127; IGI with Tead2 PMID:18332127
- Tead2 (TEA domain family member 2): acts upstream of or within, IGI with Tead1 PMID:18332127; IGI with Yap1 PMID:18332127
- Yap1 (yes-associated protein 1): acts upstream of or within, IGI with Tead1 PMID:18332127; IGI with Tead2 PMID:18332127

Further genes annotated to more specific terms (61):
- Aplnr (apelin receptor)
- Pkd2 (polycystin 2, transient receptor potential cation channel)
- Dnaaf1 (dynein, axonemal assembly factor 1)
- Sufu (SUFU negative regulator of hedgehog signaling)
- Asb2 (ankyrin repeat and SOCS box-containing 2)
- Mical2 (microtubule associated monooxygenase, calponin and LIM domain containing 2)
- Zic3 (zinc finger protein of the cerebellum 3)
- Tbx3 (T-box 3)
- Nkx2-5 (NK2 homeobox 5)
- Gja1 (gap junction protein, alpha 1)
- C2cd3 (C2 calcium-dependent domain containing 3)
- Hif1a (hypoxia inducible factor 1, alpha subunit)
- Hand2 (heart and neural crest derivatives expressed 2)
- Wnt3a (WNT family member 3A)
- Ihh (Indian hedgehog)
- Folr1 (folate receptor alpha)
- Ccdc39 (coiled-coil domain containing 39)
- Tmed2 (transmembrane p24 trafficking protein 2)
- Stil (Scl/Tal1 interrupting locus)
- Fgf8 (fibroblast growth factor 8)
- Noto (notochord homeobox)
- Arl13b (ADP-ribosylation factor-like 13B)
- Ift172 (intraflagellar transport 172)
- Notch2 (notch 2)
- Kdm2a (lysine (K)-specific demethylase 2A)
- Ccdc40 (coiled-coil domain containing 40)
- Rbpj (recombination signal binding protein for immunoglobulin kappa J region)
- Nodal (nodal growth differentiation factor)
- Dll1 (delta like canonical Notch ligand 1)
- Dvl1 (dishevelled segment polarity protein 1)
- Lrp6 (low density lipoprotein receptor-related protein 6)
- Smo (smoothened, frizzled class receptor)
- Gata4 (GATA binding protein 4)
- Foxn4 (forkhead box N4)
- Mib1 (MIB E3 ubiquitin protein ligase 1)
- Srf (serum response factor)
- Shh (sonic hedgehog signaling molecule)
- Smad3 (SMAD family member 3)
- Ift38 (intraflagellar transport 38)
- Wnt5a (WNT family member 5A)
- Dvl2 (dishevelled segment polarity protein 2)
- Tgfbr2 (transforming growth factor, beta receptor II)
- Cfc1 (cryptic, EGF-CFC family member 1)
- Hand1 (heart and neural crest derivatives expressed 1)
- Tbx2 (T-box 2)
- Cited2 (Cbp/p300-interacting transactivator, with Glu/Asp-rich carboxy-terminal domain, 2)
- Kif3a (kinesin family member 3A)
- Mef2c (myocyte enhancer factor 2C)
- Notch1 (notch 1)
- Eng (endoglin)
- Ift52 (intraflagellar transport 52)
- Dnaaf19 (dynein axonemal assembly factor 19)
- Vangl2 (VANGL planar cell polarity 2)
- Lbx1 (ladybird homeobox 1)
- Ovol2 (ovo like zinc finger 2)
- Foxh1 (forkhead box H1)
- Psen1 (presenilin 1)
- Ift57 (intraflagellar transport 57)
- Aldh1a2 (aldehyde dehydrogenase family 1, subfamily A2)
- Nphp3 (nephronophthisis 3 (adolescent))
- Setdb2 (SET domain, bifurcated 2)

Identifier: GO:0003143
Parent terms: is a embryonic morphogenesis; is a epithelial tube morphogenesis; part of heart morphogenesis; part of embryonic heart tube development; part of embryonic organ morphogenesis
Child terms with annotated genes: heart looping (64); embryonic heart tube formation (1)
